Organism: Homo sapiens
Source: Probes & Drugs

Targets (4):
- HRH3 (histamine receptor H3): agonist; biochemical pActivity 6.29; cellular pActivity 6.29
- HRH1 (histamine receptor H1): agonist; biochemical pActivity 6.0
- HRH4 (histamine receptor H4): agonist; biochemical pActivity 7.9; cellular pActivity 8.4
- HRH2 (histamine receptor H2): agonist; biochemical pActivity 6.0

Compound: ST-1006
